Gene set: Short bowel syndrome
Species: Homo sapiens
Database: Enrichr library Rare Diseases AutoRIF ARCHS4 Predictions
Set type: genes associated with a disease
Resource: https://amp.pharm.mssm.edu/geneshot/

Genes (200):
A1CF, A2M, AADAC, ABCD1, ABCG8, ACADVL, ACO1, ACOX2, ACSL5, ACSM5, ADH1B, ADH6, AGPAT3, AGT, ALB, ALDH4A1, ALDOB, AMBP, ANG, ANO6, ANPEP, AOX1, APOA5, APOC1, APOC3,
APOC4-APOC2, APOH, ARHGEF10L, ARHGEF11, ASGR2, ATRN, BCL3, C1orf115, C1R, C1RL, C1S, C2, C3, C4A, C8A, C8B, CCL15-CCL14, CDC42BPB, CERS2, CES2, CFB, CFH, CFI, CHMP4B, CHPF2,
CPB2, CREB3L3, CYP27A1, CYP2C18, CYP2C9, CYP2J2, CYP4F12, CYP4F2, ENTPD5, EPAS1, EPHX1, F11, F2, F7, FABP1, FCGRT, FGA, FGB, FGL1, FMO5, FOSL2, FTCD, FURIN, G6PC1, GAA,
GBA3, GJB1, GLUD1, GLYCTK, GNA11, GRINA, H6PD, HDLBP, HGD, HNF4A, HPR, HPX, IL13RA1, INF2, ISY1-RAB43, ITIH1, ITIH3, ITIH4, KHK, KHNYN, KIF1C, KNG1, LAMB2, LAMP1, LASP1,
LRP1, LRP10, LRP5, MAOA, MAOB, MAPKAPK2, MAT1A, MBL2, MGAT1, MGAT4B, MINK1, MOGAT2, MOGS, MST1, MTARC2, MTTP, MVP, MYH9, MYO1C, NAGLU, NAT2, NBL1, NDST1, NFE2L1, NID1,
NR1H4, NR1I2, NUCB1, OAF, OGFR, ORM1, ORM2, OTC, P4HB, PAH, PC, PCK1, PCK2, PFKFB3, PLCB3, PLEKHM2, PLG, PLXNB2, POR, PRAP1, PROC, PXDC1, RETSAT, RNF128, RP11-903H12.5,
RRBP1, SBNO2, SDF4, SEC16B, SEC61A1, SELENOP, SERPINA1, SERPINA4, SERPIND1, SERPINF2, SERPING1, SLC12A4, SLC22A1, SLC28A1, SLC2A2, SLC38A10, SLC39A14, SLC39A5, SLC39A7, SLC5A9, SNX33, SNX9, SPSB1, SRC, STEAP3,
SURF4, TAOK2, TBC1D2B, TGFBR2, TGOLN2, TJP2, TLN1, TMBIM1, TMEM127, TMEM176A, TMEM37, TMEM63B, TMEM82, TMT1A, TNFRSF1A, TNIP1, TNS3, TOM1, TPCN1, TRIP10, UGT2B7, VNN1, VTN, ZDHHC5, ZSWIM8
